# lung ciliated cell differentiation

Organism: Sus scrofa
Source: Gene Ontology annotations
Aspect: biological process
Evidence codes: IEA electronic annotation

The process in which a relatively unspecialized cell acquires specialized features of a lung ciliated cell. A lung ciliated cell is a specialized lung epithelial cell that contains cilia for moving substances released from lung secretory cells.

Genes annotated directly (1):
- NFIB (nuclear factor I B): involved in, IEA

Identifier: GO:0061141
Parent terms: is a lung epithelial cell differentiation; is a multi-ciliated epithelial cell differentiation
